determination of digestive tract left/right asymmetry
Drosophila melanogaster, Gene Ontology annotations

Determination of the asymmetric location of various parts of the digestive tract with respect to the left and right halves of the organism. The digestive tract is the anatomical structure through which food passes and is processed.

Identifier: GO:0071907
Synonyms: determination of gut left/right asymmetry; determination of left/right asymmetry of the digestive tract
Parent terms: is a determination of left/right symmetry; part of digestive tract development
Aspect: biological process
Evidence codes: IGI genetic interaction; IMP mutant phenotype

Genes annotated directly (11):
- bsk (basket): involved in, IGI with puc PMID:17915206
- Myo31DF (Myosin 31DF): involved in, IMP PMID:21764746; IMP PMID:25659376
- Stat92E (Signal-transducer and activator of transcription protein at 92E): involved in, IMP PMID:36861793
- dome (domeless): involved in, IMP PMID:36861793
- shg (shotgun): involved in, IMP PMID:21764746
- drn (doctor no): involved in, IMP PMID:36861793
- puc (puckered): involved in, IMP PMID:17915206
- upd1 (unpaired 1): involved in, IMP PMID:36861793
- hop (hopscotch): involved in, IMP PMID:36861793
- Rac1 (Rac1): involved in, IMP PMID:17915206
- tin (tinman): involved in, IMP PMID:17915206
